# inviable vegetative cell with abnormal cell morphology

Organism: Schizosaccharomyces pombe
Source: PomBase single-locus phenotype annotations
Further genes annotated only to more specific terms: 623

A cell morphology phenotype observed in the vegetative growth phase of the life cycle in which a cell has abnormal morphology (i.e. size, shape, or structure) and is inviable.

Genes whose perturbation gives this phenotype (21):
- apl4 (AP-1 complex subunit gamma): apl4delta (deletion, microscopy) PMID:23697806
- cdc31 (centrin): cdc31delta (deletion, microscopy) PMID:23697806
- cut23 (anaphase-promoting complex TPR lobe subcomplex subunit Apc8): cut23delta (deletion, microscopy) PMID:23697806
- dad1 (DASH complex subunit Dad1): dad1delta (deletion, microscopy) PMID:23697806
- fta4 (protein Fta4): fta4delta (deletion, microscopy) PMID:23697806
- mis3 (rRNA-processing protein Mis3): mis3delta (deletion, microscopy) PMID:23697806
- nnf1 (MIS12/MIND complex subunit Nnf1): nnf1delta (deletion, microscopy) PMID:23697806
- noc202 (Noc2-Noc3 complex subunit): noc202delta (deletion, microscopy) PMID:23697806
- nup107 (nucleoporin Nup107): nup107delta (deletion, microscopy) PMID:23697806
- nup85 (nucleoporin Nup85): nup85delta (deletion, microscopy) PMID:23697806
- orc3 (origin recognition complex subunit Orp3): orc3delta (deletion, microscopy) PMID:23697806
- orc4 (origin recognition complex subunit Orc4): orc4delta (deletion, microscopy) PMID:23697806
- pbr1 (putative dehydrogenase): pbr1+ (wild_type, Knockdown, microscopy) PMID:37162093
- psc3 (mitotic cohesin complex non-SMC subunit Psc3): psc3delta (deletion, microscopy) PMID:23697806
- sof1 (U3 snoRNP-associated protein Sof1): sof1delta (deletion, microscopy) PMID:23697806
- SPOM_SPAC29A4.06C (splicing protein): SPAC29A4.06cdelta (deletion, microscopy) PMID:23697806
- sua5 (SUA5/yciO/yrdC family protein Sua5): sua5delta (deletion, microscopy) PMID:23697806
- swc4 (Swr1 complex/NuA4 histone acetyltransferase complex subunit Swc4): swc4delta (deletion, microscopy) PMID:23697806
- trs31 (TRAPP complex subunit Trs31): trs31delta (deletion, microscopy) PMID:23697806
- uaf2 (U2 auxiliary factor small subunit Uaf2): uaf2delta (deletion, microscopy) PMID:23697806
- ugp1 (UTP-glucose-1-phosphate uridylyltransferase): ugp1delta (deletion, microscopy) PMID:23697806

Identifier: FYPO:0002273
Synonyms: inviable cell with abnormal cell morphology during vegetative growth; lethal; vegetative cell with abnormal cell morphology
Parent terms: is a inviable cell; is a abnormal vegetative cell morphology
Child terms with annotated genes: inviable elongated vegetative cell (462); inviable curved vegetative cell (38); inviable after spore germination, multiple cell divisions, abnormal morphology (207); inviable after spore germination with abnormal germ tube morphology (167); inviable after spore germination, single or double cell division, abnormal cell shape (27); inviable septated vegetative cell with abnormal cell morphology (59); inviable spheroid vegetative cell (72); inviable after spore germination, without cell division, swollen binucleate cell with central constriction (3); inviable after spore germination, without cell division, small cell (2); inviable after spore germination, single cell division, small cell (1); inviable after spore germination, single or double cell division, small cell (1); inviable after spore germination, without cell division, with abnormal cell morphology and abnormal actin cortical patch localization (1); inviable branched, swollen vegetative cell (7)
